Organism: Xenopus laevis
Source: Alliance of Genome Resources disease annotations
Evidence codes: IEA electronic annotation

Associated genes (1):
- lig1.L (ligase I, DNA, ATP-dependent L homeolog): implicated via orthology, IEA based on LIG1 (Hsa)

Disease: immunodeficiency 96
A primary immunodeficiency disease that is characterized by onset of recurrent, usually viral, respiratory infections in infancy or early childhood and that has material basis in homozygous or compound heterozygous mutation in the LIG1 gene on chromosome 19q13.
Identifier: DOID:0061066
Synonyms: IMD96
Parent terms: is a autosomal recessive disease; is a primary immunodeficiency disease
